glycine catabolic process
Gallus gallus, Gene Ontology annotations

The chemical reactions and pathways resulting in the breakdown of glycine.

Identifier: GO:0006546
Synonyms: glycine breakdown; glycine catabolism; glycine degradation
Parent terms: is a glycine metabolic process; is a amino acid catabolic process; is a proteinogenic amino acid catabolic process
Child terms with annotated genes: glycine decarboxylation via glycine cleavage system (4)
Aspect: biological process
Evidence codes: IDA direct assay; IEA electronic annotation; ISS sequence or structural similarity

Genes annotated directly (2):
- GLDC (glycine decarboxylase): involved in, IDA PMID:1993704; IDA PMID:7440562; IEA; ISS
- AMT (aminomethyltransferase): involved in, IEA

Further genes annotated to more specific terms (2):
- SARDH (sarcosine dehydrogenase)
- GCSH (glycine cleavage system protein H)
